Organism: Danio rerio
Source: ZFIN single-gene phenotypes, by affected structure or process
Aspect: zebrafish anatomy

Genes whose perturbation gives this phenotype (1):
- eng (endoglin): (increased diameter) eng<ump11/ump11>; hu5333Tg; la116Tg (AB) ZDB-PUB-230602-39; (increased size) eng<ump11/ump11>; hu5333Tg; la116Tg (AB) ZDB-PUB-230602-39

Phenotype: efferent branchial artery
Artery that carries blood leaving the gill.  This is on the side of the aortic arch proximal to the lateral dorsal aorta.
Identifier: ZFA:0000202
Synonyms: EBA
Parent terms: is a anatomical entity; is a artery; part of gill; part of pharyngeal vasculature
Child terms with annotated genes: efferent filamental artery (1)
